# PMC4330385-supp Gkv024 nar-03005-x-2014-File010.pdf-113-PROX2 PROX2

Organism: Homo sapiens
Source: Enrichr library Rummagene transcription factors
Set type: gene sets mined from supplementary tables of open-access papers
Resource: https://rummagene.com/

Genes (19):
- GALC (galactosylceramidase)
- LGMN (legumain)
- VASH1 (vasohibin 1)
- TRIP11 (thyroid hormone receptor interactor 11)
- NRDE2 (NRDE-2, necessary for RNA interference, domain containing)
- ANGEL1 (angel homolog 1)
- PPP4R3A (protein phosphatase 4 regulatory subunit 3A)
- MLH3 (mutL homolog 3)
- STON2 (stonin 2)
- DIO2 (iodothyronine deiodinase 2)
- CCDC88C (coiled-coil and HOOK domain protein 88C)
- ITPK1 (inositol-tetrakisphosphate 1-kinase)
- FLVCR2 (FLVCR choline and putative heme transporter 2)
- SLC24A4 (solute carrier family 24 member 4)
- TTC7B (tetratricopeptide repeat domain 7B)
- CALM1 (calmodulin 1)
- NRXN3 (neurexin 3)
- NGB (neuroglobin)
- RPS6KA5 (ribosomal protein S6 kinase A5)

Study: PMC4330385
